Organism: Homo sapiens
Source: DSigDB
Evidence: ChEMBL activity

Targets (1):
- EHMT2 (euchromatic histone lysine methyltransferase 2): Potency 16833.6 nM; Potency 50118.7 nM

Compound: NIMUSTINE
